# nitric oxide dioxygenase [NAD(P)H] activity

Organism: Schizosaccharomyces pombe
Source: Gene Ontology annotations
Aspect: molecular function
Evidence codes: IBA biological aspect of ancestor; IEA electronic annotation

Catalysis of the reaction: 2 NO + 2 O2 + NAD(P)H + H+ = 2 nitrate + NAD(P)+.

Genes annotated directly (1):
- yhb1 (nitric oxide dioxygenase): enables, IEA; IBA

Identifier: GO:0008941
Parent terms: is a oxidoreductase activity, acting on paired donors, with incorporation or reduction of molecular oxygen, NAD(P)H as one donor, and incorporation of two atoms of oxygen into one donor
